Organism: Homo sapiens
Source: KEA3, Cheng.PPI library
Content: binding partners compiled by Cheng and colleagues

Interacting proteins (12):
- AGTR2 (angiotensin II receptor type 2)
- ALK (ALK receptor tyrosine kinase)
- DVL3 (dishevelled segment polarity protein 3)
- HCK (HCK proto-oncogene, Src family tyrosine kinase)
- HPS6 (HPS6 biogenesis of lysosomal organelles complex 2 subunit 3)
- MME (membrane metalloendopeptidase)
- PIK3R1 (phosphoinositide-3-kinase regulatory subunit 1)
- PIK3R2 (phosphoinositide-3-kinase regulatory subunit 2)
- PRKCD (protein kinase C delta)
- PRKCE (protein kinase C epsilon)
- TFCP2 (transcription factor CP2)
- YWHAQ (tyrosine 3-monooxygenase/tryptophan 5-monooxygenase activation protein theta)

Kinase: PIK3CB (phosphatidylinositol-4,5-bisphosphate 3-kinase catalytic subunit beta)
